# gastrulation with mouth forming second

Organism: Homo sapiens
Source: Gene Ontology annotations
Aspect: biological process
Evidence codes: ISS sequence or structural similarity; NAS non-traceable author statement

A gastrulation process in which the initial invagination becomes the anus and the mouth forms second.

Genes annotated directly (3):
- LHX1 (LIM homeobox 1): involved in, ISS
- NAT8B (N-acetyltransferase 8B (putative, gene/pseudogene)): involved in, NAS PMID:11397015
- UGDH (UDP-glucose 6-dehydrogenase): involved in, ISS

Further genes annotated to more specific terms (7):
CRB2, FOXA2, MEGF8, OTX2, PRICKLE1, TBXT, ZIC3

Identifier: GO:0001702
Synonyms: deuterostomic gastrulation
Parent terms: is a gastrulation
Child terms with annotated genes: ingression involved in gastrulation with mouth forming second (1); epiboly involved in gastrulation with mouth forming second (1); primitive streak formation (6)
